# FOXA1 (forkhead box A1) (part 3 of 12)

Organism: Homo sapiens
Source: UniBind robust binding sites
Method: ChIP-seq peaks with a well-placed motif match, within 1000 bases of a transcription start site; from most of the collection's experiments

Genes with a site, most supported first, continued:
GJB1, RPS6KA6, ENSG00000225689, TMEM52, ENSG00000240490, RAP1GAP, USP48, HPCAL4, LOC107984948, MOB3C, RNU7-8P, ADGRL2, ENSG00000287406, LOC124905716, RWDD3-DT, DENND2C, VPS72, PI4KB, AL391069.3, ENSG00000240667, KHDC4, LRRC52-AS1, UCK2, SLC19A2, Z99572.1,
PRG4, ENSG00000235083, HHAT, CENPF, CAPN9, ARID4B, GGPS1, RPL7AP82, ENSG00000227953, TASOR2, AL390835.1, RN7SKP37, LINC00836, ZNF438, FAS, PCGF5, ZNF518A, AC021037.1, SHTN1, ENSG00000286114, AL162274.1, ENSG00000289919, FAR1, ENSG00000284969, ENSG00000248903,
LOC124902815, CLPB, GAB2, HOATZ, USP2, TAPBPL, CD27-AS1, AC125494.2, H4C16, AC007655.1, AC008250.2, MCRS1, ACVR1B, KRT3, ENSG00000290754, SMARCC2, ENSG00000278400, HMGA2-AS1, MIR617, RASSF9, ASCL1, ACACB, ENSG00000279001, GOLGA3, ENSG00000291041,
CDK8, POMP, KATNAL1, UBE2L5, PCDH20, AL137139.2, ENSG00000258897, AL163953.1, RPL21P7, PSEN1, IFI27L2, ENSG00000225746, AL132712.1, LINC02280, UBE3A, TRPM1, ENSG00000276107, TUBGCP4, ZSCAN29, GABPB1-IT1, AC018926.1, MTHFS, AC015871.7, ENSG00000259579, PIGQ,
NHERF2, VASN, ATF7IP2, RPL15P20, SMG1P3, LOC105371129, ENSG00000205534, ENSG00000279583, FBXL19, FBXL19-AS1, ORC6, ZNF821, RN7SKP190, PAFAH1B1, AC118754.2, FLOT2, AC024267.6, MYO1D, LRRC37A11P, ENSG00000266013, ENSG00000280177, ENSG00000248807, IFI35, MPP2, ENSG00000240995,
TRIM37, LOC124904039, ENSG00000267280, TBX2, AC005746.2, CEP95, VCF1, SLC16A5, ST6GALNAC1, ENSG00000267737, ENSG00000279744, USP14, ENSG00000266397, AP005137.2, AC105227.1, TCF4-AS1, RN7SL342P, ENSG00000288906, NRTN, MIR181D, MIR181C, ENSG00000288618, ABHD8, RPSA2, YIF1B,
FOSB, MED25, ZNF331, LENG8-AS1, LENG8, TP53I3, ENSG00000228481, EHBP1, WDPCP, MDH1, UGP2, ZNF638, UXS1, AC104653.2, ENSG00000286873, ENSG00000225205, HAGLR, HOXD1, MIR7704, ENSG00000226273, LOC101927687, SP100, DRC11, UBE2F, FKBP1A,
ENSG00000274322, MIR6869, RNF24, ENSG00000229766, SLX4IP, ID1, ENSG00000289875, AHCY, ENSG00000231034, CTNNBL1, RBBP8NL, ENSG00000223741, B3GALT5, KRTAP10-7, ENSG00000215493, IGLVV-66, RFPL3S, SGO1, PBRM1, APPL1, RNU6-1181P, ARL6IP5, AC117462.1, MIR3921, ENSG00000241529,
RNA5SP138, ENSG00000241636, LINC01322, KNG1, LINC00885, ENSG00000289219, RGS12, ENSG00000250039, RNA5SP160, GUF1, REST, ANXA3, HIGD1AP13, LINC02503, APELA, KLHL2, LINC01612, LINC02436, ENSG00000279264, ENSG00000250247, BASP1, BASP1-AS1, NIPBL, AC008875.1, AC112187.3,
MOCS2, MOCS2-DT, ADAMTS6, HEXB, RN7SKP89, PSD2-AS1, APBB3, SLC35A4, MIR6831, ENSG00000228737, LINC01844, CLMAT3, HAVCR1, MGAT1, DSP, EEF1E1, ENSG00000265818, ENSG00000227803, ENSG00000282804, CMAHP, H2AC4, ZSCAN31, SCAND3-AS1, LINC02569, TAF11,
FKBP5, OGFRL1, LCA5, MMS22L, RPL23AP50, SNX3, ENSG00000286562, SESN1, LOC105377953, SLC18B1, RNA5SP222, AL033504.1, ARL4A, GIRGL, ENSG00000234800, TMED4, AC004938.2, FASTKD4, ELN-AS1, STEAP2-AS1, VPS50, CDHR3, ENSG00000243193, AC004492.1, ST7-AS1,
ENSG00000273596, ENSG00000288635, TNPO3, TPI1P2, CEP41, MKLN1-AS, SLC35B4, OR6B1, SLC7A2, PIWIL2, FNTA, ST18-AS3, LINC00251, MIR5681A, MIR5681B, RNU6-1220P, ENSG00000275905, DERL1, SACK1H, IQANK1, MROH1, AL355672.1, NFIB, TMEM8B, ELP1,
ABITRAM, RABEPK, EEIG1, SLC27A4, LINC01503, STS, PUDP, MIR4767, ACOT9, AIFM1, AL139234.1, RPL7P7, KIF1B, KAZN, HNRNPR, HMGN2, ENSG00000290006, DHCR24, ATG4C, DNASE2B, RPF1, KYAT3, RBMXL1, RPL5P6, DIPK1A,
ENSG00000226952, ENSG00000228420, ENSG00000225650, ENSG00000233730, POLR3C, RNF115, PRPF3, RPRD2, AL450992.2, ADAR, SLC50A1, ENSG00000215838, DNM3, RGL1, ASPM, ENSG00000229989, ATP2B4, SLC30A10, RN7SKP276, LOC105373170, TBCE, RNU5F-8P, ENSG00000232059, AL513303.1, OPTN,
ENSG00000289266, ENSG00000226209, AL359546.1, CEP164P1, RHOBTB1, AL603756.1, ENSG00000275693, IFIT3, PAWRP1, DMBT1, MIR5691, RPL21P97, MICAL2, TMEM86A, AC116534.1, MIR8087, IMMP1L, CD59, ENSG00000255169, AC090692.1, ENSG00000241228, PHF21A, PACSIN3, RNU6-933P, SAXO4,
TOP6BL, RPS6KB2, ENSG00000255280, MMP13, NECTIN1, TIRAP-AS1, ENSG00000272921, ABCD2, ENSG00000280054, TMPRSS12, RN7SL519P, SP1, HOXC11, LACRT, ERBB3, MARCHF9, PPM1H, ENSG00000256083, LUM, HAL, ENSG00000257878, GAS2L3, LINC02401, AC078874.1, CCDC60,
PRKAB1, HCAR1, ENSG00000186184, LINC00563, FNDC3A, WDFY2, ENSG00000271652, LINC01074, ENSG00000233460, ENSG00000225579, CCNB1IP1, PARP2, AL355075.4, RPPH1, TRAV18, ACIN1, NFATC4, HEATR5A, HEATR5A-DT, SPTSSA, NKX2-1, ENSG00000253563, LINC00871, MIR5580, TMEM260,
AL355076.2, RDH12, DCAF4, YLPM1, ZC2HC1C, GPATCH2L, VIPAS39, SNORA11B, BTBD7, ENSG00000258560, VESTAR, MIR211, ENSG00000259521, GABPB1, LOC101928499, RNU6-212P, MAP2K1, ADPGK, MORF4L1, UBE2Q2P1, LINC00933, ENSG00000291028, WDR73, EMP2, SYT17,
VWA3A, ENSG00000289171, ENSG00000260899, TMEM265, AC026462.4, WWP2, ADAT1, AC079414.3, LOC101927793, TSR1, ENSG00000289388, SGSM2, HASPIN, ALOXE3, FLII, ALDH3A1, SLFN5, AC022916.1, ENSG00000289211, SLFN12, PGAP3, G6PC3, AC027801.3, TOB1-AS1, INTS2,
ENSG00000279361, FAM20A, ENSG00000287737, LOC124904242, NAPG, AFG3L2, NPC1, ENSG00000267088, C18orf54, STARD6, ZCCHC2, PTGR3, PLIN3, ENSG00000267299, AC024575.1, EPOR, MRI1, CIB3, AC005759.1, DPY19L3-DT, AC010504.1, DPF1, MIR330, DHX34, ENSG00000288827,
ZNF613, ENSG00000223734, ENSG00000289567, ENSG00000217643, SNRNP27, NAGK, AC007881.3, ENSG00000234521, ENSG00000290802, ACTR1B, IL1R2, GCC2, PTPN4, MOB4, MPP4, WDR12, CARF, RPL21P35, KCNJ13, PPP1R7, PASK, SRXN1, ENSG00000288577, TMX4, SNAP25-AS1,
AL161938.1, ENSG00000282870, LOC101929698, DNMT3B, AL031663.3, AL096828.3, ZNRF3, RTCB, LINC01399, AL034546.1, ENSG00000287069, ENSG00000231304, RARB, ULK4, SEMA3F, WNT5A, SPATA12, ROBO2, TMEM45A, ADGRG7, MYH15, MIR4446, MYLK, ENSG00000288585, AC068985.1,
MME, GMPS, ENSG00000244193, ENSG00000233885, SENP2, LINC02028, RNF168, KLHL5, UGDH, UBE2K, LNX1, FDCSP, AFF1, ENSG00000249055, LOC105377366, INTU, USP38, SMARCA5, RN7SL446P, ENSG00000249084, AC092336.1, ENSG00000251131, ENSG00000249069, AC008391.1, ZCCHC9,
CKMT2-AS1, ENSG00000250049, TNFAIP8, ENSG00000249112, RPS13P6, AC005609.5, PCDHA11, CPEB4, UNC5A, LOC100507336, H2AC6, ANKS1A, SAYSD1, LINC01276, GNMT, GTPBP2, MAD2L1BP, SCIRT, ADGRF4, MCM3, RNU6-1338P, TENT5A, LOC124900219, ENSG00000219702, IBTK,
ENSG00000237027, RPS24P12, AL512283.3, ARHGAP18, CCDC28A-AS1, SHPRH, AP5Z1, COXFA4, AC007029.1, ELMO1, ENSG00000233491, PCLO, ENSG00000219807, MUC12-AS1, LHFPL3, ENSG00000278894, LINC01393, MIR490, SSBP1, WEE2-AS1, OR2F2, ATP6V0E2, ENSG00000225365, ARHGEF10, DDHD2,
SULF1, LOC105375635, SPAG1, ENSG00000253923, ANGPT1, UTP23, CPSF1, AC233992.3, HAUS6, APTX, ENSG00000225639, LINC01474, NMRK1, LINC01508, MIR548AU, ENSG00000270332, SHOC1, DELEC1, ENSG00000179082, MAN1B1, MIR3621, SHROOM2, CXorf58, APOO, DDX3X,
UXT, UXT-AS1, AMER1, AL356317.2, GLA, HNRNPH2, MIR3978, ENSG00000270619, IL13RA1, ARHGEF6, MEGF6, NECAP2, HIVEP3, CYP4Z2P, MAGOH, MAGOH-DT, PARS2, MIER1, USP33, ENSG00000274321, TGFBR3, TLCD4-RWDD3, LINC02607, SLC30A7, AC093157.2,
SOD2P1, PEX11B, GNRHR2, MTMR11, ENSG00000238279, PBXIP1, NAXE, FMO9P, GORAB-AS1, KIAA0040, RNA5SP71, ENSG00000233040, LHX9, LIN9, RNU1-74P, AL590483.2, ZNF670-ZNF695, ZNF670, ENSG00000289597, LOC105376381, ABI1, SPOCK2, RN7SL78P, KIF20B, CEP55,
ZDHHC16, EXOSC1, PLEKHA1, AL157888.1, LOC124900609, CYP2E1, HPX, DENND2B, ENSG00000254594, BBOX1, METTL15, SLC43A3, AP000640.1, KAT5, RNU4-39P, LOC105369376, ARRB1, EED, TMEM123-DT, DYNC2H1, DLAT, TTC36, ENSG00000289980, ENSG00000256748, LRRC23,
CLEC2A, CAPRIN2, LINC00941, AC010198.1, AC084824.5, MUC19, PLEKHA8P1, CSAD, ZNF740, RNF41, USP15, MIR6125, PTPRR, ZFC3H1, AC090503.2, CAPS2, LINC01490, ENSG00000257912, RNU4-24P, AC007513.1, RPL35AP30, ENSG00000218198, ENSG00000237637, N4BP2L2, ENSG00000280431,
RNY3P2, KCNRG, LINC00343, AL442128.2, PIP4P1, ANG, RNASE4, ENSG00000259171, SLC7A8, AL136419.3, ENSG00000258175, ENSG00000257126, ENSG00000151327, FBXO33, AL121809.2, MIS18BP1, ARF6, ENSG00000258896, WDR89, ENSG00000258743, SERPINA6, CLMN, RPL3P4, ENSG00000234648, EVL,
MTMR10, ENSG00000259720, TUBAP11, CDIN1, KNL1, GCHFR, ENSG00000259572, MIR628, RPL21P14, SLTM, ENSG00000259675, AC103740.2, ENSG00000260165, LOC105370987, AC015712.1, IFT140, PAQR4, ALG1, NAGPA, LINC02130, GDE1, ENSG00000260395, ENSG00000260678, CNEP1R1, ENSG00000280392,
AC012181.2, RNU6-1110P, CBFB, SNTB2, ENSG00000260914, TMEM231, DBNDD1, ENSG00000262445, ENSG00000266824, USP43, AC118755.2, RPL21P122, B9D1, MAPK7, MAP2K3, WSB1, MIR4522, VTN, SARM1, ADAP2, LASP1, RARA, MIR2117HG, MIR2117, RNU6-406P,
MIR5089, HEATR6, SNORD104, SNHG25, SNORA50C, ENSG00000281311, PRKAR1A, SOX9-AS1, MRPL58, ENSG00000270993, WBP2, AANAT, AC021683.5, LINC01987, P4HB, IMPA2, SS18, LRRC37A7P, ENSG00000289064, ENSG00000215492, SETBP1, MIR4319, ENSG00000266997, ENSG00000288828, TSHZ1,
TXNL4A, ZNF57, ZNF266, ENSG00000287275, SWSAP1, WDR83OS, ENSG00000269590, TNPO2, RAB8A, FAM32A, SIN3B, FCHO1, RAB3A, ZNF536, NUCB1, ACP4, SBK2, MZF1, RPL23AP79, ENSG00000232044, AC099344.2, ENSG00000224220, QPCT, LINC02613, PPM1B,
ENSG00000273106, ENSG00000285542, AC073283.2, FBXO11, PNPT1, DCTN1, LINC01293, LOC124900516, ENSG00000290119, SEPTIN10, MIR4435-2HG, IL1RN, MAP3K2, MAP3K2-DT, AC078851.1, RBM43, PSMD14-DT, ITGA6, UBE2E3, FLACC1, XRCC5, LOC105373888, RPL23AP28, PCNA, CDS2,
RNU6-228P, AL160411.1, NKX2-2, FRG1BP, HM13-AS1, AL034422.1, LINC01370, PFDN4, LOC105372738, MAP3K7CL, ERG, AF129408.1, PDXK, ENSG00000234928, DMC1, TOB2, ENSG00000289841, KIAA0930, IL5RA, TBC1D5, UBE2E2, SNORA6, CLEC3B, ENSG00000232455, BLVRBP1,
GPX1, NEK4, SAMMSON, GBE1, RNA5SP139, ATR, U2SURP, U2SURP-AS1, AGTR1, DDX5P1, AC092933.2, LAP3, AC104071.1, AC110790.1, SRD5A3, ENSG00000288695, ANKRD50, FAT4, LINC02465, ENSG00000250357, PRIMPOL, ENSG00000248337, AC106744.2, EMB, SLC30A5,
ENSG00000251495, ENSG00000289462, SLC25A46, AC093295.1, MARCHF3, ENSG00000250956, AC010307.3, AC005355.1, ENSG00000246323, EIF4EBP3, VTRNA1-1, ENSG00000292256, PCDHA4, PCDHB6, PCDHB7, ENSG00000253978, ENSG00000216364, AL022726.1, ENSG00000291336, LOC101928743, TRIM27, ENSG00000237719, ENSG00000286672, KLHDC3, MEA1,
COL12A1, CYB5R4, Z97989.1, MARCKS, ENSG00000228624, VNN2, IL22RA2, CCDC28A, ENSG00000213091, AL355497.2, AKAP12, AIRN, WDR27, ENSG00000285733, AC073333.1, SNX13, ENSG00000279048, CDCA7L, FAM221A, AC006026.3, ENSG00000290106, ENSG00000281039, CAMK2B, ENSG00000242552, DOCK4,
ENSG00000231210, ENSG00000227573, IQUB, RNU7-54P, ENSG00000242588, ENSG00000273270, RPS14P10, RNU6-223P, EZH2, CSGALNACT1, AC084024.4, CYP7A1, EYA1, PABPC1, CTHRC1, LOC101927413, AC055788.1, ENSG00000281641, ENSG00000253819, AC016405.2, ZHX2, ENSG00000272384, ENSG00000214121, FREM1, RMRP,
CCDC107, ALDH1B1, CDK5RAP2, LHX6, LOC124900275, NTMT1, ENSG00000288924, CACFD1, SNORA17B, MAN1B1-DT, AC003685.1, TMSB4X, OFD1, HUWE1, MAGED2, RN7SKP194, MORC4, AMMECR1, TXLNGY, EIF1AY, TTTY10, ACAP3, PUSL1, EXOSC10, ENSG00000230337,
MTOR, ENSG00000158747, LOC107984928, PITHD1, STPG1, TENT5B, SNHG12, PUM1, TRAPPC3, MACF1, ENSG00000288955, AC096536.2, PLPP3, TACSTD2, PDE4B, GNG12-AS1, NEGR1, ENSG00000280317, RWDD3, CHI3L2, PDZK1, RNVU1-22, AC245100.1, ENSG00000253047, TDRKH,
TDRKH-AS1, JTB, JTB-DT, TPM3, EFNA3, RIT1, COPA, NCSTN, C1orf226, PBX1-AS1, ALDH9A1, ATP1B1, AL031599.1, ENSG00000229747, PPP1R12B, EIF2D, LOC105372937, LINC02774, DRC8, AKR1C4, AC025946.1, UPF2, ENSG00000238246, BMI1, ENSG00000232624,
TFAM, SAR1A, PANK1, AL157400.3, ENTPD1-AS1, CNNM2, LOC107984265, LINC02620, GRK5, AL161645.1, RNU7-50P, LOC101928008, PLEKHA7, ENSG00000290957, E2F8, ENSG00000171714, ABTB2, ELF5, UBE2L6, CYB561A3, SCGB2A2, HNRNPUL2, HNRNPUL2-BSCL2, AP006333.2, KCNK7,
KDM2A, IGHMBP2, MRPL21, LINC02753, PGM2L1, AP001085.1, MIR548AL, LINC02756, FAT3, TAF1D, BKGD, ENSG00000284057, YAP1, RPS6P17, MMP20, RPS4XP12, HSPA8, OR8G5, RPUSD4, SIRAL1, PPFIBP1, RESF1, ENSG00000257680, KMT2D, ENSG00000278842,
AC076968.1, CD63, ENSG00000257953, ENSG00000256678, ENSG00000289595, ENSG00000289040, TMTC3, CEP290, ENSG00000257725, ENSG00000257847, LINC02453, ENSG00000289387, VPS29, MIR4472-2, RIMBP2, ANKRD26P4, ZC3H13, CPB2-AS1, LOC124903185, LINC01038, AL445647.1, LINC00373, F10-AS2, BCL2L2, BCL2L2-PABPN1,
AL158058.2, DTD2, ENSG00000258650, LOC105370532, RNU7-116P, MAX-AS1, VTI1B, TEX22, ENSG00000244879, AC084782.3, TIPIN, TLE3, AC090260.1, ENSG00000259474, UBE2Q2P2, SEC11A, AEN, LOC124903567, LOC124900383, AC010401.1, SEPHS2, AC007342.1, MT2A, NFAT5, MIR1538,
ENSG00000279123, AC009127.1, AC025287.2, GSE1, ENSG00000197912, DRC4, RILP, ZMYND15, CXCL16, AC135178.4, AC004702.1, ENSG00000233098, SUPT6H, SDF2, NEK8, NF1, THRA, ENSG00000291165, KRT10, PSMC3IP, AC067852.5, GPATCH8, PHOSPHO1, AC091180.5, FAM117A,
ENSG00000264914, KCNJ16, TRIM65, AC087289.2, UBE2O, AP005262.2, CEP76, DSG2, MIR3975, AC090220.1, LINC00907, AC021517.2, ZNF554, TLE2, ZNF844, CYP4F12, LINC02841, GAPDHS, ZNF567, TSLIG3C, EGLN2, RNU4-60P, OPA3, NOP53, VRK3,
ENSG00000236790, TAF1B, STRN, GALM, MTA3, LINC01829, PNO1, DNAAF10, RNU2-39P, SPR, PRADC1, TACR1, IMMT, RPL21P34, AC012451.1, ENSG00000229131, ENSG00000279166, MMADHC, MMADHC-DT, DYNC1I2, PDK1, CFLAR-AS1, TMEM237, AC007279.2, ERBB4,
AC073321.1, TNS1, ENSG00000289018, COPS7B, ING5, TMEM230, MMP24, AL354984.2, ENSG00000272259, ARFGAP1, RCAN1, LINC00323, ZBTB21, SERPIND1, ENSG00000254308, IGLVI-42, RSPH14, RN7SL20P, YWHAH-AS1, POLDIP3, Z93241.1, RNU12, UBE2E2-DT, ENSG00000287774, ENTPD3-AS1,
CCDC12, IP6K1, DCAF1, PHF7, LRTM1, AC135507.1, FAM107A, SCAANT1, MIR1284, LOC105373999, NXPE3, STXBP5L, HSPBAP1, ENSG00000214283, ENSG00000240216, ENSG00000244541, SETP11, FGFR3P4, MTHFD2P7, SOX2, ENSG00000289435, RNA5SP150, ATP11B, ENSG00000240063, LPP,
ENSG00000288794, UTS2B, HES1, ENSG00000231770, LINC01972, LINC01968, TFRC, NSD2, ENSG00000237170, RAB28, ENSG00000248238, TLR1, ENSG00000289761, LIMCH1, STAP1, NUP54, ENSG00000286074, ANTXR2, FGF5, EGF, ENSG00000288685, RN7SL382P, MIR4276, AC122138.1, ENSG00000271980,
DAP, DAP-DT, RETREG1, ENSG00000289196, RPS17P11, LINC02108, KIF2A, ZNF366, LINC02122, LUCAT1, ENSG00000250362, ENSG00000286882, MCC, ENSG00000197536, XTBD1, FAM13B, ZMAT2, PCDHA3, GRXCR2, SPINK13, AC008415.1, C6orf52, PHACTR1, AL353152.1, JARID2,
H3C1, GLO1, BICRAL, LOC105375070, ENSG00000236164, PHIP, HMGN3, RPL35AP18, AL359715.3, AKIRIN2, SIM1, MICAL1, ENSG00000219150, CALHM4, SGK1, AHI1-DT, RN7SKP106, PHACTR2, TIAM2, ENSG00000229970, ENSG00000244239, BRWD1P3, ENSG00000290069, SP4, AC005082.1,
AC005082.2, HOTAIRM1, ENSG00000274396, ENSG00000274864, ENSG00000276771, ENSG00000277694, PRR15, AC004691.1, ENSG00000256646, MRPL32, AC005999.1, ZNF713, ENSG00000291153, PMS2P4, CLDN3, CFAP69, ENSG00000289836, GJC3, AC004522.3, ENSG00000232445, LOC128031837, ENSG00000288640, TFEC, CPED1, TRBV14,
ENSG00000270729, GIMAP2, ENSG00000214106, PAXIP1, PAXIP1-DT, ENSG00000289418, AC100810.3, AC131254.2, LINC02209, SDR16C6P, AC012533.1, LOC105375638, CIBAR1, ENSG00000270861, AC018442.2, MPDZ, AL356133.2, ABHD17B, C9orf85, ENSG00000213711, TUT7, IPPK, CORO2A, ANKS6, CTNNAL1,
KIF12, AL513122.2, ENSG00000225078, STXBP1, TBC1D13, CDK16, ENSG00000279528, MAGED1, YIPF6, ENSG00000289038, RNA5SP512, MCTS1, XIAP, MOSPD1, GPR101, TMEM187, ENSG00000271123, PHF13, DHRS3, ENSG00000288927, ENSG00000289380, PAFAH2, SLC9A1, RNU6-40P, ENSG00000236200,
ENSG00000291138, AGBL4-AS1, FAF1, LINC01748, ENSG00000231622, LEPR, LRRC7-AS1, CTH, ST6GALNAC5, ENSG00000288543, ZZZ3, RNA5SP23, DDAH1, CCN1, GBP1, LOC128092251, DPYD-AS1, AL158847.1, ILF2, LOC105371729, NDUFS2, ENSG00000289141, LOC101928565, BLZF1, NME7,
GPR52, RASAL2, KISS1, SRP9, TARBP1, OPN3, CHML, AL133390.1, ENSG00000226750, BX323046.2, DIP2C, RNU6-163P, ECHDC3, ST8SIA6-AS1, ARHGAP21, ASAH2B, AL589794.2, LINC00857, LINC00858, SLC16A12-AS1, ENSG00000276490, CWF19L1, IKZF5, ACADSB, TEX36,
LOC283038, TMEM80, OR51A7, H3P33, LOC124900312, ENSG00000254791, LDHA, ELP4, ATG13, HARBI1, AC021573.1, MIR6745, AP001363.2, RNU2-2, TM7SF2, AP003068.1, ALDH3B1, LINC02747, SPCS2, VSTM5, ENSG00000235286, BUD13-DT, DDX6, LINC02098, ENSG00000290285,
PARP11, CD9, KLRC4, ENSG00000255819, TAS2R15P, BORCS5, LOH12CR2, PYROXD1, ITPR2, INTS13, YARS2, AC087588.3, ENSG00000244743, SPATS2, AQP5-AS1, MUCL1, SDR9C7, SLC16A7, ENSG00000257287, GLIPR1L2, ENSG00000257497, ENSG00000257191, ACSS3, PGAM1P5, ENSG00000289949,
RMST, GLT8D2, USP30, HNF1A, P2RX7, ENSG00000289569, HSPH1, RFC3, ENSG00000277831, LOC105370185, ENSG00000234590, MIR4703, LINC00460, AL355075.3, NOVA1, LINC01551, RPL12P5, ENSG00000259121, TOGARAM1, ENSG00000258537, TXNDC16, PSMC6, PRKCH, HIF1A-AS3, ENSG00000258626,
MIDEAS, ENTPD5, ALKBH1, SLIRP, ENSG00000258829, ENSG00000259096, PTPN21, DGLUCY, UNC79, LOC105370759, ACTG1P15, AC013640.1, BMF, DMXL2, ENSG00000289025, NPTN, IDH3A, FDPSP9, ENSG00000284709, SV2B, ENSG00000259275, ENSG00000259341, ENSG00000279846, CLCN7, NUBP2,
SPSB3, IGFALS, LOC124903629, ENSG00000140650, TMEM186, LOC124903658, CRYM, IL4R, AC106739.1, ENSG00000260688, AC027682.3, AC009097.3, ZFHX3, INPP5K, DPH1, RPL23AP76, ENSG00000243686, AC243571.2, DDX52, COASY, TMEM106A, LINC00910, TTLL6, ENSG00000285897, TACO1,
STRADA, NOL11, LINC02097, TMEM94, ENSG00000290024, CEP192, ENSG00000266969, ENSG00000288545, C18orf32, AC100778.3, MIR1539, NFIC, PIP5K1C, RPS27AP19, ZNF414, ATG4D, DNM2, MIR638, DHPS, ENSG00000285589, ZNF724, MAG, ZNF540, SARS2, EXOSC5,
BCKDHA, ZNF428, GEMIN7, ZNF473, AC006116.6, ENSG00000290112, EIPR1, ENSG00000225642, ENSG00000233747, RNA5SP90, ENSG00000286415, AC010883.1, ENSG00000219391, SRBD1, TTC7A, LOC100506235, RPL21P33, COMMD1, PCYOX1, MTCYBP7, FABP1, IWS1, POLR2D, LINC01876, AC005042.2,
ITGB6, SCN1A, SP5, LINC01124, RPL5P7, HSPD1, BMPR2, AC108066.1, SPAG16, ENSG00000196096, MIR6809, USP37, CNOT9, ENSG00000231802, TMEM256P2, RHBDD1, ENSG00000290086, LINC01807, DTYMK, ENSG00000244528, RNA5SP474, SNAP25, BTBD3, AL136460.1, RNU1-23P,
AL121583.1, ZNF341, LOC124904890, ENSG00000285144, LOC149684, KIAA1755, RALGAPB, ENSG00000229900, WFDC6, ENSG00000291238, RNU6-497P, ENSG00000197670, MIMS2, RBM38, BTG3-AS1, AL157359.2, AP001439.1, ENSG00000178457, ITSN1, LCA5L, ENSG00000288885, ENSG00000228045, SPECC1L, ENSG00000215464, SPECC1L-ADORA2A,
SFI1, WNT7B, LINC01310, AC023483.1, SSUH2, BRPF1, RBMS3-AS2, PLCD1, ENSG00000232354, SEMA3B, AC093418.1, PSMD6-AS1, ENSG00000278934, AC106719.1, SENP7, LINC03051, TMEM39A, UMPS, ENSG00000288713, ENSG00000244286, NUDT16-DT, PSMC2P1, CLSTN2, HPS3, AC093001.2,
AADACP1, AC078788.2, RNU2-31P, AC092954.1, ENSG00000287899, EIF2B5, ENSG00000272721, LIPH, ENSG00000229334, ENSG00000251535, ZNF141, AC079140.6, FGFRL1, SPON2, ENSG00000248840, SLIT2, AC097480.1, CNGA1, SPATA18, SULT1E1, PPBPP2, BMP2K-DT, PKD2, ADH1B, ENSG00000251309,
ENSG00000289243, AC107463.1, ENSG00000279845, TMEM184C, ENSG00000251298, LRBA, LINC02433, RXFP1, ENSG00000248755, CENPU, AC084871.1, AC091965.4, ANKH, CDH18, AMACR, ENSG00000289791, LINC02104, CARD6, FBXO4, AC008966.2, RNU6-806P, AC010273.2, ENSG00000248909, ENSG00000251675, LINC01337,
AC026408.1, MCTP1, CMC1P2, LINC02863, SNORA74A, PCDHB8, ENSG00000279472, PCDHB9, LINC02227, ENSG00000253861, INSYN2B, MAPK9, ENSG00000280161, AL033381.3, ENSG00000183674, ENSG00000229401, SIRT5, AL031767.1, RIPOR2, H2BC6, H2AC9P, ENSG00000217539, ZKSCAN8, ENSG00000290051, MTCH1,
MIR5685, SENP6, FOXO3, Z95118.2, RNU6-653P, MROCKI, ENPP3, RPL21P66, TARID, VTA1, NMBR, TAB2, RPA3, AC006482.1, MACC1-OT1, HOXA11-AS, ENSG00000276496, SCRN1, ENSG00000283618, GGCT, RN7SL496P, ENSG00000289108, TPST1, ENSG00000232756, AC074024.1,
AC002064.2, GNGT1, RPL21P74, CCZ1P1, ENSG00000284707, TES, ENSG00000279086, ZNF767P, LINC01003, DNAJB6, POLB, POMK, ENSG00000254342, ATP6V1G1P2, MRPL15, AC027018.1, ENSG00000253760, ENSG00000289653, AZIN1, RPL17P32, TRPS1, SAMD12, CCAT2, GSDMC, LOC101927822,
PLEC, ENSG00000286670, IL33, RPL23AP57, LINC01235, ADAMTSL1, DNAJA1, FAM221B, ENSG00000285645, ENSG00000229814, ENSG00000186940, ERCC6L2-AS1, PRXL2C, ENSG00000242111, PALM2AKAP2-AS1, AL157829.1, ENSG00000237336, GOLGA1, SLC25A25, BMX, MID1IP1, FUNDC1, AC115618.2, VCF2, AR,
MORF4L2, ENSG00000225728, FGF13, CETN2, C1orf174, LINC01134, PLEKHG5, ENSG00000238290, RNU5E-1, AL021155.5, RPL23AP89, ENSG00000234397, TRIM63, AL512408.1, GMEB1, ENSG00000217897, ST3GAL3, HECTD3, UROD, RNU6-1281P, USP24, AK4, RPL17P6, LINC01361, DPYD,
AGL, EMBP1, POLR3GL, ENSG00000287978, ENSG00000206828, LINC00869, H2AC21, TUFT1, AL365436.2, S100A16, ADAM15, GON4L, GLMP, ENSG00000288835, ETV3, TNFSF18, BRINP3-DT, KLHL12, ENSG00000223505, RNA5SP74, RBBP5, H2BC27P, NUP133, ENSG00000223635, SIPA1L2,
LINC00184, HNRNPU, AL731533.1, PITRM1, LOC124900291, AL160291.1, RNU6-193P, ENSG00000237389, A1CF, ENSG00000270541, PHYHIPL, AC026391.1, ENSG00000224301, RPS3AP38, UNC5B, KAT6B, ENSG00000279814, RPS24, CCSER2, WAPL, WAPL-DT, AC067750.1, AL138767.2, HELLS, DNMBP,
CPN1, RPS15AP29, AL121929.1, GSTO1, CASP7, SNORA19, ENSG00000230980, PHLDA2, ART1, BGLT3, LOC644169, OR5P4P, ZBED5, ZBED5-AS1, ENSG00000254418, LINC02682, AC100768.1, DDB2, TCN1, PRPF19, TMEM223, MIR6514, TALAM1, AP001266.1, AP003119.3,
RNU7-59P, ENSG00000245552, ARHGAP42, ARHGAP42-AS1, ENSG00000289465, LOC101928940, APOA5, MPZL2, ENSG00000280032, AP003062.2, LOC105369595, EMP1, FAM133GP, SSPN, FGFR1OP2, ENSG00000257643, AC087588.2, TUBA1A, AC068888.2, RDH5, RAB5B, RPL36AP41, TMBIM4, RAB3IP, ATXN7L3B,
AC025257.1, E2F7, LINC02404, ENSG00000251844, NUP37, PARPBP, SLC41A2, SH2B3, AC004551.1, ENSG00000258244, AC125603.3, FBXO21, LINC01089, LATS2, RPLP1P13, MIPEP, PCOTH, TSC22D1, KPNA3, AL136301.1, RNU6-65P, AL138955.1, OSGEP, APEX1, TRAV29DV5,
JPH4, NEDD8, NEDD8-MDP1, GMPR2, RNU6-864P, RNU6-886P, LRFN5, SNORD127, JKAMP, L3HYPDH, ESR2, GPHN, ENSG00000258565, MIR4505, SEL1L, SERPINA11, ENSG00000259374, RPL21P12, ENSG00000231409, KNSTRN, RAD51, RAD51-AS1, LYSMD2, LIPC, MAP2K5,
UACA, TMED3, ENSG00000259692, RGMA, ENSG00000287328, TTC23, AL031710.2, ELOB, AC092117.1, RBFOX1, ENSG00000241932, BMERB1, TMC5, KATNIP, GTF3C1, ZNF764, ENSG00000261190, PLLP, E2F4, EXOSC6, SNORD71, ENSG00000262140, ENSG00000279757, MIR7854, HSDL1,
DNAAF1, MIR5093, ANKRD11, VPS53, ENSG00000179277, DRG2, PEX12, EIF1, AARSD1, RND2, ENSG00000288909, DDX42, CEP112, PITPNC1, CYGB, AC015802.5, C1QTNF1, HEXD, OGFOD3, ENSG00000265907, AP000864.1, AP005432.1, RNA5SP450, LDLRAD4-AS1, ROCK1,
RNA5SP454, ENSG00000267396, NFATC1, HSBP1L1, PWWP3A, PEAK3, TJP3, EEF2, ENSG00000290068, NFILZ, ZNF561-AS1, TRMT1, YJU2B, RHPN2, AC002128.2, ALKBH6, ENSG00000248101, LOC101927572, ZNF461, SERTAD3-AS1, ENSG00000239736, ZNF221, ZNF610, ZNF701, LENG9,
ZNF772, ENSG00000268163, ENSG00000268266, RPL37P11, AC010883.3, RNU6-433P, HK2, FHL2, ST6GAL2, AC017002.6, IL38, INHBB, RNU4-48P, GPR148, WDSUB1, KRT18P46, PRKRA, RPL21P32, ITGAV, SF3B1, AC064836.3, ENSG00000277502, CMKLR2, AC007879.1, RPL9P14,
KANSL1L, RPL37A, RPL37A-DT, ACSL3, CUL3, PSMD1, AC017104.3, MSL3P1, SH3BP4, LOC105372564, ENSG00000282995, ZHX3, AL133230.1, LINC00320, ENSG00000215351, ENSG00000156273, HUNK, ENSG00000289927, FRG1FP, HDHD5, HDHD5-AS1, ENSG00000233720, MORC2, TUG1, AL096701.3,
PISD, ENSG00000284431, SMDT1, TSEN2, CCK, AC018358.1, SEC22C, RN7SL517P, CCR3, DHX30, IFRD2, ENSG00000283367, RPL18AP8, CLDND1, CLDND1-AS1, USF3, ZBTB20-AS5, GSK3B, LOC105374114, LOC102724019, P2RY14, AC104472.1, ENSG00000227709, RNU4-91P, KCNMB3,
MIR548AQ, ATP13A3, ENSG00000233487, FYTTD1, POLN, HAUS3, ENSG00000290263, ZFYVE28, ENSG00000248515, GBA3, SOD3, ENSG00000231160, AC108471.3, GABRA2, PAICS, RPL17P19, RN7SL127P, ENSG00000249262, HERC3, SMARCAD1, SMARCAD1-DT, DNAJB14, ENSG00000248778, HADH, ENSG00000251291,
SLC7A11, GUSBP5, RNU6-582P, GASK1B, LRRC14B, ENSG00000250529, ENSG00000279002, LINC02160, TMEM267, LINC03122, ENSG00000249238, RNU6-658P, AGGF1, ENSG00000285000, NREP, RAPGEF6, SNORA74D, NR3C1, KCTD16, SMIM3, ENSG00000270560, ENSG00000254186, ENSG00000224012, LOC102546299, LCP2,
LINC02530, GFOD1, ENSG00000274212, KIF13A, ENSG00000218976, TDP2, ACOT13, MIR3143, H3C11, LINC00533, PRRC2A, ENSG00000289375, ENSG00000231113, ENSG00000231441, AL135905.1, LOC128125822, LOC124900229, HMGN3-AS1, AL391840.3, SH3BGRL2, SNHG5, ZNF292, GABRR2, ENSG00000283010, ENSG00000284999,
U4, RPL21P67, LINC01013, ENSG00000290029, ENSG00000234147, ENSG00000289045, KATNA1, ENSG00000213087, SUN1, IQCE, RPL21P72, LOC124901582, LOC107986763, MIR1302-6, ENSG00000223866, CYCS, LINC02981, ENSG00000277966, ENSG00000278592, ENSG00000243766, ENSG00000278708, GARS1, ZMIZ2, SUN3, ENSG00000224365,
LOC105375341, GNAI1, CDK14, PPP1R9A, SMURF1, TAF6, CNPY4, ENSG00000228700, COPG2, AC234644.2, ATP6V0A4, NUB1, ANGPT2, DEFB134, AC084262.1, AC090820.2, AP006545.3, LINC03042, ENSG00000253821, C1GALT1P3, LINC01414, LINC01111, ENSG00000254027, PLEKHF2, MTERF3,
PTDSS1, NIPAL2, NCALD, DCAF13, HAS2, AL135786.2, ENSG00000233367, UBAP1, CA9, ALDH1A1, GNA14-AS1, AL353752.2, ENSG00000204429, SPIN1, ENSG00000290644, IARS1, FBP1, AL353768.2, ERCC6L2, ENSG00000228957, PTGR1, INIP, TNFSF15, NDUFA8, MORN5,
SET, DIPK1B, ENSG00000225384, ZC4H2, NKRF, ENSG00000289864, ZFY, AC006157.1, ENSG00000237701, ENSG00000290323, ANKRD65, AL008733.1, PARK7, RNA5SP40, UQCRHL, NIPAL3, AL445490.1, RN7SL559P, LRRC41, UQCRH, CYP4B1, SPATA6, ELAVL4, AC096536.3, DOCK7,
DOCK7-DT, DNAJC6, INSL5, GADD45A, GBP2, AL161797.1, LOC100287840, REG4, CHD1L, FLAD1, LENEP, THBS3, TSACC, CD5L, RPS10P8, OLFML2B, RPL21P27, ADCY10, SCYL3, MROH9, ENSG00000285665, C1orf220, CEP350, AL353708.1, TSEN15,
TRMT1L, UCHL5, ENSG00000225712, AL023754.2, KCNK2, LYST, AL355303.1, ENSG00000279029, WAC, SPTLC1P1, CCDC7, ENSG00000286409, LOC105378289, BMS1P1, AL138760.1, FAM13C, LINC00845, COL13A1, ASCC1, RN7SL518P, PPIF, GLUD1, LOC124902477, PANK1-AS1, LGI1,
AVPI1, MIR608, LZTS2, LDB1, SLK, ENSG00000289744, LOC102724351, XIAPP1, ENSG00000233547, NSMCE4A, AC063960.1, FAM24B, C10orf88B, PSTK, ENSG00000230098, PRADX, NAP1L4, OSBPL5, AMPD3, ENSG00000254456, MUC15, ENSG00000273908, ENSG00000277119, HIPK3, LINC01499,
LINC02741, AC010768.2, MIR5582, STX3, ENSG00000257052, FADS1, MTA2, UQCC3, EHBP1L1, ENSG00000289339, UCP3, C2CD3, PPME1, GDPD5, NARS2, ENSG00000255051, CFAP300, SMARCE1P1, RN7SKP273, RBM7, GRAMD1B, VWA5A, OR8G1, HEPN1, LOC101929473,
KCNJ1, CRACR2A, ENSG00000283138, M6PR, ENSG00000256720, GOT2P3, KLRC2, ENSG00000255641, RNA5SP353, SLCO1A2, FLJ13224, AC008035.1, SLC11A2, AC068987.2, PCBP2-OT1, MIR3198-2, SUOX, LINC02389, ENSG00000228144, PPP1R12A, SLC6A15, ENSG00000278802, ENSG00000276398, RNY1P16, ENSG00000199415
